# bicuspid aortic valve disease

Organism: Danio rerio
Source: Alliance of Genome Resources disease annotations
Evidence codes: IEA electronic annotation; TAS traceable author statement

An aortic valve disease that is characterized by the presence of abnormal two-leaflet aortic valve in at least 2 first-degree relatives.

Associated genes (2):
- exoc5 (exocyst complex component 5): implicated, TAS (sa23168) PMID:31387361; TAS (uab3) PMID:31387361
- gata5 (GATA binding protein 5): implicated via orthology, IEA based on GATA5 (Hsa)

Further genes annotated to more specific terms (11):
enpp1 fto il6 lmna mmp2 nkx2-5 notch1a notch1b robo4 smad6a smad6b

Identifier: DOID:0080332
Synonyms: BAV; bicuspid aortic valve; familial bicuspid aortic valve
Parent terms: is a aortic valve disease
Child terms with annotated genes: aortic valve disease 1 (4); aortic valve disease 2 (6); aortic valve disease 3 (1)
